GO0001822 kidney development
Homo sapiens, miEAA, miRWalk GO mature

microRNAs (127):
hsa-let-7a-5p hsa-let-7b-5p hsa-let-7c hsa-let-7c-5p hsa-let-7d-5p hsa-let-7e-5p hsa-let-7f-5p hsa-miR-1-3p hsa-miR-100-5p hsa-miR-101-3p hsa-miR-103a-3p hsa-miR-106a-5p hsa-miR-106b-5p hsa-miR-107 hsa-miR-10a-5p hsa-miR-10b-5p hsa-miR-122-5p hsa-miR-1226-3p hsa-miR-1229-3p hsa-miR-124-3p hsa-miR-125a-5p hsa-miR-125b-5p hsa-miR-126-3p hsa-miR-1260b hsa-miR-128-3p
hsa-miR-132-3p hsa-miR-133a-3p hsa-miR-134-5p hsa-miR-135a-5p hsa-miR-135b-5p hsa-miR-140-3p hsa-miR-140-5p hsa-miR-141-3p hsa-miR-142-3p hsa-miR-145-5p hsa-miR-147a hsa-miR-148a-3p hsa-miR-148b-3p hsa-miR-150-5p hsa-miR-155-5p hsa-miR-15a-5p hsa-miR-15b-5p hsa-miR-16-5p hsa-miR-17-5p hsa-miR-181a-5p hsa-miR-185-5p hsa-miR-186-5p hsa-miR-18a-5p hsa-miR-192-5p hsa-miR-193a-5p
hsa-miR-193b-3p hsa-miR-194-5p hsa-miR-195-5p hsa-miR-197-3p hsa-miR-19a-3p hsa-miR-19b-3p hsa-miR-200b-3p hsa-miR-200c-3p hsa-miR-204-5p hsa-miR-205-5p hsa-miR-20a-5p hsa-miR-20b-5p hsa-miR-21-5p hsa-miR-210-3p hsa-miR-212-3p hsa-miR-215-5p hsa-miR-22-3p hsa-miR-221-3p hsa-miR-222-3p hsa-miR-24-3p hsa-miR-25-3p hsa-miR-26a-5p hsa-miR-26b-5p hsa-miR-27a-3p hsa-miR-296-5p
hsa-miR-29b-3p hsa-miR-29c-3p hsa-miR-302d-3p hsa-miR-30a-5p hsa-miR-30b-5p hsa-miR-30c-5p hsa-miR-30d-5p hsa-miR-31-5p hsa-miR-32-5p hsa-miR-320a-3p hsa-miR-324-3p hsa-miR-324-5p hsa-miR-330-3p hsa-miR-331-3p hsa-miR-335-5p hsa-miR-339-5p hsa-miR-340-5p hsa-miR-34a-5p hsa-miR-34b-3p hsa-miR-34b-5p hsa-miR-361-5p hsa-miR-365a-3p hsa-miR-372-3p hsa-miR-373-3p hsa-miR-375-3p
hsa-miR-378a-3p hsa-miR-378a-5p hsa-miR-383-5p hsa-miR-423-3p hsa-miR-423-5p hsa-miR-424-5p hsa-miR-484 hsa-miR-494-3p hsa-miR-497-5p hsa-miR-503-5p hsa-miR-504-5p hsa-miR-516a-3p hsa-miR-516a-5p hsa-miR-520g-3p hsa-miR-520h hsa-miR-615-3p hsa-miR-7-5p hsa-miR-744-5p hsa-miR-760 hsa-miR-802 hsa-miR-877-5p hsa-miR-9-5p hsa-miR-92a-3p hsa-miR-92b-3p hsa-miR-93-5p
hsa-miR-98-5p hsa-miR-99b-3p
